SNRPA1 (Homo sapiens): relations recorded in curated interaction databases

SNRPA1 interacts with AAR2 (BioGRID) [PMID 28515276]; ACIN1 (IntAct/BioGRID) [PMID 28514442, 33961781]; ACTC1 (BioGRID) [PMID 30890647]; ADAR (BioGRID) [PMID 32433965]; ADARB1 (BioGRID) [PMID 32433965]; AQR (IntAct/BioGRID) [PMID 26186194, 28502770, 28514442, 33961781]; ARF6 (IntAct) [PMID 17353931]; ARGLU1 (BioGRID) [PMID 33961781]; ASXL2 (BioGRID) [PMID 36180891]; ATF1 (BioGRID) [PMID 35271311]; BAP1 (BioGRID) [PMID 34591877, 35446349]; BCAS2 (IntAct) [PMID 28502770]; BIRC3 (BioGRID) [PMID 30948266]; BUD31 (IntAct/BioGRID) [PMID 26186194, 28502770, 28514442]; BZW1 (BioGRID) [PMID 35831314]; CASC3 (IntAct) [PMID 28502770]; CASP4 (IntAct) [PMID 17353931]; CCDC12 (IntAct/BioGRID) [PMID 26186194, 28514442, 33961781]; CCDC97 (BioGRID) [PMID 33961781]; CCNF (BioGRID) [PMID 36114006]; CD2BP2 (BioGRID) [PMID 28561026]; CDC40 (IntAct/BioGRID) [PMID 26186194, 26344197, 28502770, 28514442, 33961781]; CDC5L (IntAct/BioGRID) [PMID 11101529, 20467437, 22939629, 26186194, 28502770, 33961781 and 1 more]; CDC73 (BioGRID) [PMID 27462432]; CDK7 (BioGRID) [PMID 36042349].
SNRPA1 interacts with CEP63 (IntAct) [PMID 35709258]; CFTR (IntAct) [PMID 36012204]; CHD3 (BioGRID) [PMID 28977666]; CHD4 (BioGRID) [PMID 28977666]; CHERP (BioGRID/HPRD) [PMID 12234937, 33961781]; CHMP4C (BioGRID) [PMID 31586073]; COIL (BioGRID) [PMID 26186194, 33961781]; CRNKL1 (IntAct/BioGRID) [PMID 26186194, 28502770, 28514442, 33961781]; CUL3 (IntAct/BioGRID) [PMID 21145461]; CUL7 (BioGRID) [PMID 24711643]; CWC15 (IntAct/BioGRID) [PMID 28502770, 33961781, 35831314]; CWC22 (IntAct) [PMID 28502770]; CWF19L1 (IntAct/BioGRID) [PMID 26186194, 28514442, 33961781]; CWF19L2 (IntAct/BioGRID) [PMID 26186194, 28514442, 33961781]; CYLD (BioGRID) [PMID 27591049]; DCAF4L1 (IntAct/BioGRID) [PMID 30021884]; DCPS (BioGRID) [PMID 29478914]; DCTN2 (BioGRID) [PMID 22939629]; DDRGK1 (BioGRID) [PMID 32807901]; DDX17 (HPRD) [PMID 15848144]; DDX23 (HPRD) [PMID 15848144]; DDX24 (BioGRID) [PMID 35864588]; DDX39B (BioGRID) [PMID 35831314]; DDX46 (BioGRID) [PMID 26186194, 33961781, 35831314]; DDX5 (BioGRID/HPRD) [PMID 15848144, 22939629].
SNRPA1 interacts with DHX15 (IntAct/BioGRID/HPRD) [PMID 12234937, 26344197, 29021621, 35831314]; DHX8 (IntAct) [PMID 28502770]; DHX9 (HPRD) [PMID 15848144]; DNAJC8 (BioGRID/HPRD) [PMID 12234937, 35831314]; DNM1 (BioGRID) [PMID 22863883]; DOT1L (BioGRID) [PMID 35850772]; DUSP5 (BioGRID) [PMID 28675297]; DYNC1H1 (BioGRID) [PMID 22939629, 35831314]; EED (BioGRID) [PMID 24457600]; EEF1G (BioGRID) [PMID 22939629]; EFTUD2 (IntAct/BioGRID/HPRD) [PMID 15848144, 22939629, 28502770, 28515276]; EGFR (BioGRID) [PMID 24797263]; EIF4A3 (IntAct) [PMID 28502770]; ELAVL1 (HPRD) [PMID 15848144]; ELL (IntAct/BioGRID) [PMID 26186194, 28514442, 33961781]; EMSY (BioGRID) [PMID 26841866]; EP300 (BioGRID) [PMID 30110629]; ESR2 (BioGRID) [PMID 29509190]; ESS2 (IntAct/BioGRID) [PMID 26186194, 28514442, 33961781]; FBL (HPRD) [PMID 15848144]; FOXA1 (BioGRID) [PMID 27926873]; FUS (BioGRID) [PMID 35271311]; FZR1 (BioGRID) [PMID 33306668]; GCFC2 (IntAct/BioGRID) [PMID 26186194, 28514442, 33961781]; GEMIN5 (IntAct/BioGRID) [PMID 26186194, 28514442, 33961781].
SNRPA1 interacts with GPATCH11 (IntAct/BioGRID) [PMID 26186194, 28514442, 33961781]; GPATCH8 (BioGRID) [PMID 33961781]; GSTK1 (IntAct) [PMID 17353931]; GTF3C1 (BioGRID) [PMID 22939629]; H1-10 (HPRD) [PMID 15848144]; H1-2 (HPRD) [PMID 15848144]; H1-4 (IntAct/BioGRID) [PMID 28514442]; H1-6 (IntAct/BioGRID) [PMID 24981860]; H3C1 (BioGRID) [PMID 26527279]; H3C10 (BioGRID) [PMID 26527279]; H3C11 (BioGRID) [PMID 26527279]; H3C12 (BioGRID) [PMID 26527279]; H3C2 (BioGRID) [PMID 26527279]; H3C3 (BioGRID) [PMID 26527279]; H3C4 (BioGRID) [PMID 26527279]; H3C6 (BioGRID) [PMID 26527279]; H3C7 (BioGRID) [PMID 26527279]; H3C8 (BioGRID) [PMID 26527279]; H4C1 (BioGRID) [PMID 30804502]; H4C11 (BioGRID) [PMID 30804502]; H4C12 (BioGRID) [PMID 30804502]; H4C13 (BioGRID) [PMID 30804502]; H4C14 (BioGRID) [PMID 30804502]; H4C15 (BioGRID) [PMID 30804502]; H4C16 (BioGRID) [PMID 30804502].
SNRPA1 interacts with H4C2 (BioGRID) [PMID 30804502]; H4C3 (BioGRID) [PMID 30804502]; H4C4 (BioGRID) [PMID 30804502]; H4C5 (BioGRID) [PMID 30804502]; H4C6 (BioGRID) [PMID 30804502]; H4C8 (BioGRID) [PMID 30804502]; H4C9 (BioGRID) [PMID 30804502]; HBS1L (HPRD) [PMID 12234937]; HEXIM1 (BioGRID) [PMID 29845934]; HLA-B (IntAct) [PMID 17353931]; HMG20B (BioGRID) [PMID 35831314]; HNF1A (IntAct/BioGRID) [PMID 17353931]; HNRNPA1 (BioGRID/HPRD) [PMID 15848144, 35831314]; HNRNPA2B1 (BioGRID/HPRD) [PMID 15848144, 35831314]; HNRNPA3 (HPRD) [PMID 15848144]; HNRNPC (BioGRID/HPRD) [PMID 15848144, 35831314]; HNRNPCL1 (BioGRID) [PMID 33961781]; HNRNPK (HPRD) [PMID 15848144]; HNRNPL (HPRD) [PMID 15848144]; HNRNPM (BioGRID) [PMID 22939629, 35831314]; HNRNPR (HPRD) [PMID 15848144]; HNRNPU (BioGRID/HPRD) [PMID 15848144, 22939629]; HSPA1A (BioGRID) [PMID 32687490]; HSPA1B (BioGRID) [PMID 32687490]; HSPA5 (BioGRID) [PMID 36042349].
SNRPA1 interacts with HSPA7 (BioGRID) [PMID 32687490]; HSPA8 (BioGRID) [PMID 32687490, 34266953, 35831314]; HSPD1 (BioGRID/HPRD) [PMID 12234937, 35831314]; HTATSF1 (IntAct/BioGRID) [PMID 26186194, 28514442, 33961781]; HUWE1 (BioGRID) [PMID 25147182]; ICAM1 (BioGRID) [PMID 23463506]; ICE1 (IntAct/BioGRID) [PMID 26186194, 28514442, 33961781]; ICE2 (IntAct/BioGRID) [PMID 26186194, 28514442, 33961781]; IFI16 (BioGRID) [PMID 31665637]; IFI44L (HPRD) [PMID 15848144]; IFIT1 (IntAct/BioGRID) [PMID 21642987]; IFIT2 (IntAct/BioGRID) [PMID 21642987]; IFIT3 (IntAct/BioGRID) [PMID 21642987]; IFITM3 (HPRD) [PMID 12234937]; IGSF8 (BioGRID) [PMID 23463506]; IKBKE (IntAct) [PMID 17353931]; IKZF1 (IntAct/BioGRID) [PMID 32296183]; ILF2 (BioGRID) [PMID 35831314]; ING3 (IntAct/BioGRID) [PMID 26496610]; ISY1 (IntAct/DIP/BioGRID) [PMID 22939629, 25599396, 26186194, 26344197, 28514442, 33961781]; ITFG1 (BioGRID) [PMID 25437307]; ITGA4 (BioGRID) [PMID 22623428]; JUN (IntAct) [PMID 25609649]; KAT6A (BioGRID) [PMID 36180891]; KDM4D (IntAct/BioGRID) [PMID 24981860].
SNRPA1 interacts with KLHL8 (BioGRID) [PMID 33961781]; KRR1 (BioGRID) [PMID 33961781]; LAMP2 (BioGRID) [PMID 22939629, 34266953]; LARP7 (BioGRID) [PMID 26725010, 29845934]; LIN28A (IntAct) [PMID 34816099]; LRRK2 (IntAct) [PMID 31046837]; LSM2 (BioGRID) [PMID 26344197, 29395067]; MAGEA6 (IntAct) [PMID 17353931]; MAGOHB (IntAct) [PMID 28502770]; MAP4K2 (BioGRID) [PMID 32640226]; MBD5 (BioGRID) [PMID 36180891]; MBD6 (BioGRID) [PMID 36180891]; MCM2 (BioGRID) [PMID 25963833]; MCM7 (BioGRID) [PMID 22939629]; MEN1 (BioGRID) [PMID 35850772]; MEPCE (BioGRID) [PMID 17643375, 29845934]; METTL18 (BioGRID) [PMID 23349634]; MINDY4 (BioGRID) [PMID 29795372]; MKI67 (HPRD) [PMID 15848144]; MOB3C (BioGRID) [PMID 37536630]; MOV10 (BioGRID) [PMID 22658674]; MYC (BioGRID) [PMID 29467282, 35013218, 36424410]; MYCN (BioGRID) [PMID 35013218]; NBR2 (BioGRID) [PMID 30021884]; NCBP1 (IntAct/BioGRID) [PMID 32960270, 33961781].
SNRPA1 interacts with NCBP2 (IntAct) [PMID 32960270]; NCBP3 (IntAct) [PMID 32960270]; NCL (HPRD) [PMID 15848144]; NEIL3 (BioGRID) [PMID 31980815]; NOLC1 (HPRD) [PMID 15848144]; NONO (HPRD) [PMID 15848144]; NOP2 (HPRD) [PMID 15848144]; NPC1 (BioGRID) [PMID 33144569]; NPM1 (HPRD) [PMID 15848144]; NR2C2 (BioGRID) [PMID 30463901]; NRG1 (HPRD) [PMID 12234937]; NUDCD2 (BioGRID) [PMID 32665550]; NUDT16L1 (IntAct/BioGRID) [PMID 30021884]; OBSL1 (BioGRID) [PMID 24711643]; ODF2 (IntAct) [PMID 35709258]; PARP1 (HPRD) [PMID 15848144]; PAXBP1 (BioGRID) [PMID 33961781]; PHAX (IntAct/BioGRID) [PMID 26186194, 28514442, 33961781]; PHB1 (BioGRID) [PMID 27025967]; PHF5A (IntAct/BioGRID/HPRD) [PMID 12234937, 22939629, 24981860, 33961781, 35831314]; PHLPP1 (BioGRID) [PMID 33397691]; PIAS1 (HPRD) [PMID 15848144]; PICK1 (IntAct/BioGRID) [PMID 32296183]; PIH1D1 (BioGRID) [PMID 28515276]; PLEKHA4 (BioGRID) [PMID 31091453].
SNRPA1 interacts with PLRG1 (IntAct/BioGRID) [PMID 22939629, 28502770, 35831314]; PNN (BioGRID) [PMID 33961781]; POLR2D (BioGRID) [PMID 26344197]; POU5F1 (BioGRID) [PMID 26687479]; PPIE (IntAct/BioGRID) [PMID 28514442, 33961781]; PPIL1 (IntAct) [PMID 28502770]; PPP1CA (BioGRID) [PMID 35831314]; PPP4R2 (IntAct/BioGRID) [PMID 28330616]; PPP4R3A (BioGRID) [PMID 33961781]; PRKDC (BioGRID/HPRD) [PMID 15848144, 35831314]; PRKRIP1 (IntAct/BioGRID) [PMID 26186194, 28502770, 28514442, 33961781]; PRMT1 (BioGRID) [PMID 34728620]; PRP4K (BioGRID) [PMID 35271311]; PRPF19 (IntAct/BioGRID) [PMID 22939629, 26344197, 28502770, 35831314]; PRPF3 (BioGRID) [PMID 22939629]; PRPF31 (BioGRID) [PMID 22939629, 26344197]; PRPF4 (BioGRID) [PMID 22939629]; PRPF40A (BioGRID) [PMID 33961781]; PRPF6 (BioGRID) [PMID 22939629]; PRPF8 (IntAct/BioGRID/HPRD) [PMID 15848144, 22939629, 26344197, 28502770, 28515276]; PSAP (BioGRID) [PMID 22939629]; PSMA2 (BioGRID) [PMID 22939629]; PSMA5 (BioGRID) [PMID 22939629]; PSMA6 (BioGRID) [PMID 22939629]; PSMA7 (BioGRID) [PMID 22939629].
SNRPA1 interacts with PSMB3 (BioGRID) [PMID 22939629]; PSMB5 (BioGRID) [PMID 22939629]; PTEN (BioGRID) [PMID 31685992]; PUF60 (BioGRID) [PMID 35831314]; RAD18 (BioGRID) [PMID 31076518]; RANBP2 (BioGRID) [PMID 35271311]; RB1CC1 (BioGRID) [PMID 34226595]; RBM14 (BioGRID) [PMID 22939629]; RBM17 (BioGRID/HPRD) [PMID 12234937, 24981860, 33961781, 35271311, 35831314]; RBM22 (IntAct/BioGRID) [PMID 28502770, 33961781]; RBM25 (BioGRID) [PMID 33961781]; RBM39 (BioGRID) [PMID 28302793, 35271311]; RBM5 (BioGRID) [PMID 33961781, 35271311]; RBM8A (IntAct) [PMID 28502770]; RBMX (BioGRID) [PMID 35831314]; RC3H1 (BioGRID) [PMID 30209976]; RC3H2 (BioGRID) [PMID 30209976]; RECQL4 (BioGRID) [PMID 29229926]; REST (BioGRID) [PMID 27976729]; RIBC2 (IntAct/BioGRID) [PMID 30021884]; RIOK1 (BioGRID) [PMID 21081503]; RNPS1 (BioGRID) [PMID 33961781]; RPS10 (BioGRID) [PMID 33961781]; RPS19 (BioGRID) [PMID 33961781]; RPS5 (BioGRID) [PMID 22939629].
SNRPA1 interacts with RPS9 (BioGRID) [PMID 33961781]; RYBP (IntAct) [PMID 34316702]; S100A16 (BioGRID) [PMID 22939629]; SART1 (BioGRID) [PMID 22939629, 26344197]; SEPTIN7 (BioGRID) [PMID 22939629]; SF1 (IntAct/BioGRID) [PMID 26420826, 35831314]; SF3A1 (IntAct/BioGRID/HPRD) [PMID 12234937, 22939629, 24981860, 26186194, 26344197, 28514442 and 3 more]; SF3A2 (IntAct/BioGRID/HPRD) [PMID 12234937, 17332742, 22939629, 24981860, 26186194, 26344197 and 4 more]; SF3A3 (IntAct/DIP/BioGRID) [PMID 8211112, 22939629, 24981860, 26186194, 26344197, 28514442 and 3 more]; SF3B1 (IntAct/BioGRID/HPRD) [PMID 12234937, 15848144, 22939629, 24981860, 26186194, 26344197 and 4 more]; SF3B2 (IntAct/BioGRID) [PMID 22939629, 26186194, 28514442, 33961781, 35271311, 35831314]; SF3B3 (IntAct/BioGRID/HPRD) [PMID 12234937, 15848144, 22939629, 26186194, 26344197, 28514442 and 3 more]; SF3B4 (IntAct/BioGRID/HPRD) [PMID 12234937, 22939629, 26186194, 28514442, 33961781]; SF3B5 (IntAct/BioGRID/HPRD) [PMID 12234937, 22939629, 24981860, 26186194, 28514442, 33961781 and 2 more]; SF3B6 (BioGRID/HPRD) [PMID 12234937, 22939629, 24981860, 33961781, 35271311, 35831314]; SFPQ (BioGRID/HPRD) [PMID 15848144, 22939629, 35831314]; SHLD3 (IntAct) [PMID 29656893]; SLC4A1AP (IntAct/BioGRID) [PMID 26186194, 28514442, 33961781]; SLFN11 (BioGRID) [PMID 33863777]; SLU7 (IntAct/BioGRID) [PMID 28502770, 35831314]; SMARCC2 (BioGRID) [PMID 22939629]; SMN1 (IntAct/BioGRID) [PMID 19928837]; SMN2 (IntAct/BioGRID) [PMID 19928837]; SMNDC1 (IntAct/BioGRID/HPRD) [PMID 12234937, 17353931, 35831314]; SMURF1 (BioGRID) [PMID 23184937].
SNRPA1 interacts with SNAI1 (BioGRID) [PMID 29331416]; SNIP1 (BioGRID) [PMID 30404004]; SNRNP200 (IntAct/BioGRID/HPRD) [PMID 15848144, 22939629, 26344197, 28502770, 35831314]; SNRNP27 (BioGRID) [PMID 33961781]; SNRNP40 (IntAct/BioGRID) [PMID 28502770, 37689310]; SNRNP70 (IntAct/BioGRID) [PMID 28514442, 29802200]; SNRPA (IntAct/BioGRID) [PMID 22365833, 22939629, 25416956, 26344197, 32296183, 34133714 and 2 more]; SNRPB (IntAct/BioGRID/HPRD) [PMID 12234937, 26186194, 28502770, 28514442, 33961781, 35271311 and 1 more]; SNRPB2 (BIND/IntAct/BioGRID/HPRD) [PMID 9716128, 12234937, 22365833, 22939629, 26186194, 26344197 and 6 more]; SNRPC (BioGRID) [PMID 22939629, 35271311]; SNRPD1 (IntAct/BioGRID/HPRD) [PMID 12234937, 22939629, 26186194, 26344197, 28502770, 28514442 and 2 more]; SNRPD2 (IntAct/BioGRID/HPRD) [PMID 12234937, 22939629, 26186194, 26344197, 28502770, 28514442 and 3 more]; SNRPD3 (IntAct/BioGRID/HPRD) [PMID 12234937, 26186194, 28502770, 28514442, 33961781, 35831314]; SNRPE (IntAct/BioGRID/HPRD) [PMID 12234937, 28502770, 28514442, 33961781, 35831314]; SNRPF (IntAct/BioGRID) [PMID 22365833, 26344197, 28502770, 28514442, 33961781, 35271311]; SNRPG (IntAct/BioGRID/HPRD) [PMID 12234937, 26186194, 28502770, 28514442, 33961781]; SNRPGP15 (IntAct) [PMID 28514442]; SNRPN (IntAct/BioGRID) [PMID 26186194, 28514442, 33961781]; SNUPN (IntAct/BioGRID) [PMID 26186194, 28514442, 33961781]; SNW1 (IntAct/BioGRID) [PMID 26186194, 26344197, 28502770, 28514442, 33961781, 35831314]; SOX2 (BioGRID) [PMID 34732716]; SREK1 (BioGRID) [PMID 33961781]; SRP14 (BioGRID) [PMID 22939629]; SRP9 (BioGRID) [PMID 35271311]; SRRM1 (BioGRID) [PMID 16159877].
SNRPA1 interacts with SRRM2 (IntAct/BioGRID) [PMID 16159877, 22939629, 28502770, 35831314]; SRSF1 (BioGRID/HPRD) [PMID 12234937, 15848144, 22939629, 35831314]; SRSF2 (BioGRID) [PMID 35831314]; SRSF7 (BioGRID) [PMID 22939629]; SSB (BioGRID) [PMID 26344197]; STAMBPL1 (IntAct/BioGRID) [PMID 19615732]; STIP1 (BioGRID) [PMID 33239621]; STOM (BioGRID) [PMID 22939629]; SUGP1 (BioGRID) [PMID 33961781]; SUZ12 (BioGRID) [PMID 24457600]; SYF2 (IntAct/BioGRID) [PMID 26186194, 28502770, 28514442, 33961781]; SYNCRIP (BioGRID) [PMID 22939629]; TAF15 (BioGRID) [PMID 29884807]; TARDBP (BioGRID) [PMID 20020773]; TBX5 (BioGRID) [PMID 35182466]; TCERG1 (BioGRID) [PMID 15456888, 22939629]; TCF7L2 (IntAct/BioGRID) [PMID 30833792]; TCOF1 (HPRD) [PMID 15848144]; TFIP11 (BioGRID) [PMID 33961781]; TGS1 (IntAct/BioGRID) [PMID 26186194, 28514442, 33961781]; THRAP3 (BioGRID) [PMID 22939629]; TOE1 (IntAct/BioGRID) [PMID 26186194, 28514442, 33961781]; TOMM22 (BioGRID) [PMID 22939629]; TOP1 (IntAct/BioGRID/HPRD) [PMID 15848144]; TOP2A (HPRD) [PMID 15848144].
SNRPA1 interacts with TP53 (BioGRID) [PMID 29653964, 34266953]; TPR (BioGRID) [PMID 22939629]; TRAP1 (HPRD) [PMID 12234937]; TRDMT1 (IntAct) [PMID 17353931]; TRIM14 (BioGRID) [PMID 29053956]; TRIM67 (BioGRID) [PMID 36215168]; U2AF1 (BioGRID) [PMID 22939629]; U2AF2 (BioGRID) [PMID 22939629, 26641092, 35831314]; U2SURP (BioGRID/HPRD) [PMID 12234937, 24981860, 33961781, 35271311, 35831314]; UCHL5 (BioGRID) [PMID 22939629]; UFL1 (BioGRID) [PMID 32807901]; UPF3B (BioGRID) [PMID 22939629]; UTP23 (BioGRID) [PMID 33961781]; VASN (BioGRID) [PMID 22939629]; VCAM1 (IntAct/BioGRID) [PMID 19738201, 22623428]; VHL (IntAct) [PMID 17353931]; VTN (BioGRID) [PMID 22939629]; WDR5 (BioGRID) [PMID 33022573]; XAB2 (IntAct/DIP/BioGRID) [PMID 22939629, 25599396, 26186194, 28502770, 28514442, 33961781]; XPO1 (BioGRID) [PMID 26673895]; XRCC6 (BioGRID) [PMID 30585729]; YBX1 (BioGRID) [PMID 22939629]; ZBTB1 (BioGRID) [PMID 24657165]; ZC3H14 (IntAct/BioGRID) [PMID 28514442, 33961781]; ZC3H18 (IntAct/BioGRID) [PMID 29298432].
SNRPA1 interacts with ZDHHC5 (IntAct) [PMID 31402609]; ZGPAT (IntAct/BioGRID) [PMID 32296183]; ZNF276 (IntAct/BioGRID) [PMID 30021884]; ZNF346 (BioGRID) [PMID 24778252, 33961781]; ZRANB1 (BioGRID) [PMID 35944360].
SNRPA1 is in a complex with ACIN1 (CORUM) [PMID 12226669]; ALYREF (CORUM) [PMID 11991638, 12226669]; AQR (CORUM) [PMID 11991638, 12226669]; BCAS2 (CORUM) [PMID 11101529, 12226669]; BUD13 (IntAct/CORUM) [PMID 12226669, 14681455, 30765414, 31744343]; BUD31 (CORUM) [PMID 12226669]; BZW1 (CORUM) [PMID 11101529]; CACTIN (CORUM) [PMID 11991638, 12226669]; CD2BP2 (CORUM) [PMID 12226669]; CDC40 (CORUM) [PMID 11991638, 12226669]; CDC5L (CORUM) [PMID 11101529, 11991638, 12226669]; CDK12 (CORUM) [PMID 12226669]; CFAP20 (CORUM) [PMID 12226669]; CHERP (CORUM) [PMID 12234937]; CIRBP (CORUM) [PMID 12226669]; CPSF6 (CORUM) [PMID 12226669]; CRNKL1 (CORUM) [PMID 11991638, 12226669]; CTNNBL1 (CORUM) [PMID 12226669]; CWC15 (CORUM) [PMID 11101529, 11991638, 12226669]; CWC22 (CORUM) [PMID 11991638, 12226669]; CWC27 (CORUM) [PMID 11991638]; DDX17 (CORUM) [PMID 12226669]; DDX23 (CORUM) [PMID 11991638, 12226669]; DDX39B (CORUM) [PMID 12226669]; DDX3X (CORUM) [PMID 12226669].
SNRPA1 is in a complex with DDX41 (CORUM) [PMID 11991638, 12226669]; DDX46 (IntAct/CORUM) [PMID 12226669, 12234937, 14681455, 30765414, 31744343]; DDX5 (CORUM) [PMID 11991638, 12226669]; DHX15 (CORUM) [PMID 12226669, 12234937]; DHX16 (CORUM) [PMID 12226669]; DHX35 (CORUM) [PMID 11991638]; DHX38 (CORUM) [PMID 11991638, 12226669]; DHX8 (CORUM) [PMID 11991638, 12226669]; DHX9 (CORUM) [PMID 12226669]; DNAJC8 (CORUM) [PMID 12226669, 12234937]; DYNC1H1 (CORUM) [PMID 11101529]; EFTUD2 (CORUM) [PMID 11991638, 12226669]; EIF4A3 (CORUM) [PMID 11991638, 12226669]; ESS2 (CORUM) [PMID 11991638, 12226669]; FRG1 (CORUM) [PMID 11991638]; GCN1 (CORUM) [PMID 11101529]; GPATCH1 (CORUM) [PMID 11991638]; HMG20B (CORUM) [PMID 12234937]; HNRNPA1 (CORUM) [PMID 11991638]; HNRNPA2B1 (CORUM) [PMID 11991638]; HNRNPA3 (CORUM) [PMID 11991638]; HNRNPC (CORUM) [PMID 11991638]; HNRNPF (CORUM) [PMID 11991638]; HNRNPH1 (CORUM) [PMID 11991638]; HNRNPK (CORUM) [PMID 11991638].
SNRPA1 is in a complex with HNRNPM (CORUM) [PMID 11991638]; HNRNPR (CORUM) [PMID 11991638]; HNRNPU (CORUM) [PMID 11991638]; HSPA8 (CORUM) [PMID 11101529]; HSPD1 (CORUM) [PMID 12234937]; HTATSF1 (IntAct/CORUM) [PMID 12226669, 14681455, 30765414, 31744343]; IGF2BP3 (CORUM) [PMID 12226669]; IK (CORUM) [PMID 12226669]; ILF2 (CORUM) [PMID 11101529]; ISY1 (CORUM) [PMID 11991638, 12226669]; LSM2 (CORUM) [PMID 11991638, 12226669]; LSM3 (CORUM) [PMID 11991638, 12226669]; LSM4 (CORUM) [PMID 12226669]; LSM6 (CORUM) [PMID 12226669]; LSM7 (CORUM) [PMID 12226669]; LUC7L3 (CORUM) [PMID 12226669]; MAGOH (CORUM) [PMID 11991638, 12226669]; MFAP1 (CORUM) [PMID 12226669]; MOV10 (CORUM) [PMID 12226669]; MTREX (CORUM) [PMID 11991638, 12226669]; NCBP1 (CORUM) [PMID 12226669]; NCBP2 (CORUM) [PMID 12226669]; NUDT21 (CORUM) [PMID 12226669]; PABPC1 (CORUM) [PMID 11991638, 12226669]; PAXBP1 (CORUM) [PMID 12226669].
SNRPA1 is in a complex with PHF5A (IntAct/CORUM) [PMID 12234937, 14681455, 30765414, 31744343]; PLRG1 (CORUM) [PMID 11101529, 11991638, 12226669]; PNN (CORUM) [PMID 11991638]; PPIE (CORUM) [PMID 11991638, 12226669]; PPIH (CORUM) [PMID 12226669]; PPIL1 (CORUM) [PMID 11991638, 12226669]; PPIL2 (CORUM) [PMID 12226669]; PPIL3 (CORUM) [PMID 11991638, 12226669]; PPM1D (CORUM) [PMID 11101529]; PPM1G (CORUM) [PMID 12226669]; PPP1CA (CORUM) [PMID 11101529]; PPWD1 (CORUM) [PMID 11991638, 12226669]; PRKDC (CORUM) [PMID 11101529]; PRP4K (CORUM) [PMID 11991638, 12226669]; PRPF18 (CORUM) [PMID 12226669]; PRPF19 (CORUM) [PMID 11101529, 11991638, 12226669]; PRPF3 (CORUM) [PMID 12226669]; PRPF31 (CORUM) [PMID 12226669]; PRPF4 (CORUM) [PMID 12226669]; PRPF40A (CORUM) [PMID 12226669]; PRPF6 (CORUM) [PMID 11991638, 12226669]; PRPF8 (CORUM) [PMID 11991638, 12226669]; PUF60 (CORUM) [PMID 12226669, 12234937]; RALY (CORUM) [PMID 11991638]; RBM15 (CORUM) [PMID 12226669].
SNRPA1 is in a complex with RBM17 (CORUM) [PMID 12226669, 12234937]; RBM22 (CORUM) [PMID 11991638, 12226669]; RBM25 (CORUM) [PMID 12226669]; RBM39 (CORUM) [PMID 12226669]; RBM8A (CORUM) [PMID 11991638, 12226669]; RBMX (CORUM) [PMID 11101529, 11991638]; RBMX2 (IntAct) [PMID 14681455, 30765414, 31744343]; RNPS1 (CORUM) [PMID 12226669]; SART1 (CORUM) [PMID 11991638, 12226669]; SCAF8 (CORUM) [PMID 11101529]; SF1 (CORUM) [PMID 12226669]; SF3A1 (IntAct/CORUM) [PMID 11991638, 12226669, 12234937, 14681455, 30765414, 31744343]; SF3A2 (IntAct/CORUM) [PMID 11991638, 12226669, 12234937, 14681455, 30765414, 31744343]; SF3A3 (IntAct/CORUM) [PMID 11991638, 12226669, 12234937, 14681455, 30765414, 31744343]; SF3B1 (IntAct/CORUM) [PMID 11101529, 11991638, 12226669, 12234937, 14681455, 30765414 and 1 more]; SF3B2 (IntAct/CORUM) [PMID 11101529, 11991638, 12226669, 12234937, 14681455, 30765414 and 1 more]; SF3B3 (IntAct/CORUM) [PMID 11991638, 12226669, 12234937, 14681455, 30765414, 31744343]; SF3B4 (IntAct/CORUM) [PMID 11101529, 12226669, 12234937, 14681455, 30765414, 31744343]; SF3B5 (IntAct/CORUM) [PMID 12234937, 14681455, 30765414, 31744343]; SF3B6 (IntAct/CORUM) [PMID 12226669, 12234937, 14681455, 30765414, 31744343]; SFI1 (CORUM) [PMID 11101529]; SFPQ (CORUM) [PMID 11101529]; SLU7 (CORUM) [PMID 11991638, 12226669]; SMNDC1 (CORUM) [PMID 12226669, 12234937]; SMU1 (CORUM) [PMID 12226669].
SNRPA1 is in a complex with SNIP1 (IntAct) [PMID 14681455, 30765414, 31744343]; SNRNP200 (CORUM) [PMID 11991638, 12226669]; SNRNP27 (CORUM) [PMID 12226669]; SNRNP40 (CORUM) [PMID 11991638, 12226669]; SNRNP70 (CORUM) [PMID 10339552, 12226669]; SNRPA (CORUM) [PMID 11101529, 12226669]; SNRPB (IntAct/CORUM) [PMID 11991638, 12226669, 12234937, 14681455, 30765414, 31744343]; SNRPB2 (IntAct/CORUM) [PMID 11991638, 12226669, 12234937, 14681455, 30765414, 31744343]; SNRPC (CORUM) [PMID 12226669]; SNRPD1 (IntAct/CORUM) [PMID 11101529, 11991638, 12226669, 12234937, 14681455, 30765414 and 1 more]; SNRPD2 (IntAct/CORUM) [PMID 11101529, 11991638, 12226669, 12234937, 14681455, 30765414 and 1 more]; SNRPD3 (IntAct/CORUM) [PMID 11101529, 11991638, 12226669, 12234937, 14681455, 30765414 and 1 more]; SNRPE (IntAct/CORUM) [PMID 11991638, 12226669, 12234937, 14681455, 30765414, 31744343]; SNRPF (IntAct/CORUM) [PMID 11991638, 12226669, 12234937, 14681455, 30765414, 31744343]; SNRPG (IntAct/CORUM) [PMID 11991638, 12226669, 12234937, 14681455, 30765414, 31744343]; SNU13 (CORUM) [PMID 12226669]; SNW1 (CORUM) [PMID 11991638, 12226669]; SPEN (CORUM) [PMID 12226669]; SRRM1 (CORUM) [PMID 10339552, 11101529, 11991638, 12226669]; SRRM2 (CORUM) [PMID 10339552, 11991638, 12226669]; SRRT (CORUM) [PMID 12226669]; SRSF1 (CORUM) [PMID 11101529, 11991638, 12226669, 12234937]; SRSF11 (CORUM) [PMID 12226669]; SRSF2 (CORUM) [PMID 11101529, 12226669]; SRSF3 (CORUM) [PMID 12226669].
SNRPA1 is in a complex with SRSF4 (CORUM) [PMID 12226669]; SRSF5 (CORUM) [PMID 12226669]; SRSF6 (CORUM) [PMID 12226669]; SRSF7 (CORUM) [PMID 12226669]; SRSF9 (CORUM) [PMID 12226669]; SYF2 (CORUM) [PMID 11991638, 12226669]; SYNCRIP (CORUM) [PMID 11991638]; TCERG1 (CORUM) [PMID 12226669]; TCF4 (CORUM) [PMID 11101529]; TFIP11 (CORUM) [PMID 11991638, 12226669]; THOC1 (CORUM) [PMID 12226669]; THOC2 (CORUM) [PMID 12226669]; THOC3 (CORUM) [PMID 12226669]; THOC5 (CORUM) [PMID 12226669]; THOC6 (CORUM) [PMID 12226669]; THOC7 (CORUM) [PMID 12226669]; TOP2A (CORUM) [PMID 11101529]; TRA2B (CORUM) [PMID 10339552, 12226669]; TRAP1 (CORUM) [PMID 12234937]; TRIR (CORUM) [PMID 12226669]; TXNL4A (CORUM) [PMID 12226669]; U2AF1 (CORUM) [PMID 11991638, 12226669, 12234937]; U2AF2 (CORUM) [PMID 12226669, 12234937]; U2SURP (CORUM) [PMID 12226669, 12234937]; USP39 (CORUM) [PMID 12226669].
SNRPA1 is in a complex with VIRMA (CORUM) [PMID 12226669]; WBP11 (CORUM) [PMID 12226669]; WDR83 (CORUM) [PMID 11991638]; WTAP (CORUM) [PMID 12226669]; XAB2 (CORUM) [PMID 11991638, 12226669]; ZCCHC8 (CORUM) [PMID 11991638]; ZNF207 (CORUM) [PMID 12226669].